Gene list: rna binding
Species: Homo sapiens
Database: Harmonizome dataset GO Molecular Function Annotations 2015
Description: Interacting selectively and non-covalently with an RNA molecule or a portion thereof. (Gene Ontology, GO_0003723)
Link: http://amigo.geneontology.org/amigo/term/GO:0003723
Set type: molecular function

Genes (1501):
A1CF, AARS1, AARS2, AATF, ABCF1, ABT1, ABTB1, ACAA2, ACIN1, ACO1, ACTN1, ACTN4, ADAD1, ADAD2, ADAR, ADARB1, ADARB2, ADAT1, ADD1, ADK, AFF2, AGFG1, AGO1, AGO2, AGO3,
AGO4, AHNAK, AIMP1, AKAP1, AKAP17A, AKAP8, AKAP8L, ALDH18A1, ALDH6A1, ALDOA, ALG13, ALKBH5, ALKBH8, ALYREF, ANG, ANKRD17, ANP32A, ANXA1, ANXA11, ANXA2, ANXA7, APEH, APEX1, API5, APOBEC1,
APOBEC2, APOBEC3B, APOBEC3C, APOBEC3F, APOBEC3G, APTX, AQR, ARCN1, ARF1, ARHGEF1, ARHGEF28, ARL6IP4, ASCC1, ASCC3, ASS1, ATP5F1A, ATP5F1C, ATXN1, ATXN1L, ATXN2, ATXN2L, AUH, BAG4, BARD1, BAZ2A,
BCCIP, BCLAF1, BICC1, BMS1, BOLL, BOP1, BRCA1, BRIX1, BST2, BTF3, BUD13, BUD23, BYSL, BZW1, C11orf68, C14orf93, C1D, C1orf35, C1orf52, C1QBP, C2orf15, C4BPA, CACTIN, CALR, CANX,
CAPRIN1, CAPRIN2, CARHSP1, CARS1, CASC3, CAST, CAVIN1, CBX4, CBX6, CBX7, CBX8, CCAR1, CCAR2, CCDC124, CCDC137, CCDC47, CCDC59, CCDC86, CCDC9, CCDC9B, CCNT1, CCT3, CCT4, CCT6A, CDC40,
CDC42EP4, CDC5L, CDK11B, CDK13, CDK9, CDKN2A, CDKN2AIP, CEBPZ, CELF1, CELF2, CELF3, CELF4, CELF5, CELF6, CFAP20, CFAP65, CHCHD1, CHD2, CHD3, CHERP, CHLSN, CHTOP, CIRBP, CISD2, CKAP4,
CLK3, CLNS1A, CLTC, CLUH, CMSS1, CNBP, CNOT1, CNOT4, CNOT6, CNOT7, CNOT8, CNP, COA6, COL14A1, COPS5, CORO1A, CPEB1, CPEB2, CPEB3, CPEB4, CPNE3, CPSF1, CPSF2, CPSF3, CPSF4,
CPSF4L, CPSF6, CPSF7, CRKL, CRNKL1, CRYZ, CS, CSDC2, CSDE1, CSRP1, CSTB, CSTF1, CSTF2, CSTF2T, CSTF3, CTIF, CTNNA1, CTU1, CTU2, CWC15, CWC22, DAP3, DARS1, DARS2, DAZ1,
DAZ2, DAZ3, DAZ4, DAZAP1, DAZL, DBR1, DCAF13, DCD, DCN, DCP1B, DCP2, DCPS, DDX1, DDX10, DDX11, DDX17, DDX18, DDX19A, DDX19B, DDX21, DDX23, DDX24, DDX25, DDX27, DDX28,
DDX31, DDX39A, DDX39B, DDX3X, DDX3Y, DDX41, DDX42, DDX43, DDX46, DDX47, DDX49, DDX5, DDX50, DDX51, DDX52, DDX53, DDX54, DDX55, DDX56, DDX59, DDX6, DDX60, DDX60L, DEK, DENR,
DGCR8, DHFR, DHFR2, DHX15, DHX16, DHX29, DHX30, DHX32, DHX33, DHX34, DHX35, DHX36, DHX37, DHX38, DHX40, DHX57, DHX58, DHX8, DHX9, DIAPH1, DICER1, DIDO1, DIMT1, DIS3, DIS3L,
DIS3L2, DKC1, DLX2, DMGDH, DNAJC17, DNAJC2, DNAJC21, DND1, DNM1, DNMT1, DNTTIP2, DPPA5, DQX1, DROSHA, DSP, DUS2, DUS3L, DUSP11, DUSP14, DUT, DXO, DYNC1H1, DYNC1LI1, DZIP3, EARS2,
EBNA1BP2, EDC3, EDF1, EEF1A1, EEF1A2, EEF1B2, EEF1D, EEF1G, EEF2, EEFSEC, EFL1, EFTUD2, EIF1, EIF1AD, EIF1AX, EIF1AY, EIF1B, EIF2A, EIF2AK2, EIF2B1, EIF2B2, EIF2B3, EIF2B4, EIF2B5, EIF2D,
EIF2S1, EIF2S2, EIF2S3, EIF3A, EIF3B, EIF3C, EIF3CL, EIF3D, EIF3E, EIF3F, EIF3G, EIF3H, EIF3I, EIF3J, EIF3K, EIF3L, EIF3M, EIF4A1, EIF4A2, EIF4A3, EIF4B, EIF4E, EIF4E1B, EIF4E2, EIF4E3,
EIF4ENIF1, EIF4G1, EIF4G2, EIF4G3, EIF4H, EIF5, EIF5A, EIF5A2, EIF5AL1, EIF5B, EIF6, ELAC2, ELAPOR1, ELAVL1, ELAVL2, ELAVL3, ELAVL4, EMG1, ENDOU, ENDOV, ENO1, EP300, EPPK1, EPRS1, ERAL1,
ERH, ERI1, ERI3, ESF1, ESRP1, ESRP2, ETF1, EWSR1, EXOSC1, EXOSC10, EXOSC2, EXOSC3, EXOSC4, EXOSC5, EXOSC6, EXOSC7, EXOSC8, EXOSC9, EYA1, EZH2, EZR, FAM120A, FAM120C, FAM133B, FAM32A,
FAM50A, FARS2, FARSA, FARSB, FASN, FASTKD1, FASTKD2, FASTKD3, FASTKD4, FASTKD5, FAU, FBL, FBRSL1, FCF1, FDPS, FDXACB1, FECH, FIP1L1, FKBP3, FKBP4, FLNA, FLNB, FLYWCH2, FMR1, FNDC3A,
FNDC3B, FRG1, FSAF1, FSCN1, FTSJ3, FUBP1, FUBP3, FUS, FXR1, FXR2, FYTTD1, G3BP1, G3BP2, GANAB, GAR1, GATB, GCN1, GDI2, GEMIN5, GFM1, GFM2, GIGYF2, GLRX3, GNL2, GNL3,
GNL3L, GOLGB1, GOT2, GPATCH8, GRB2, GRB7, GRN, GRSF1, GRWD1, GSPT1, GSPT2, GTF2E2, GTF2F1, GTF2H3, GTF3A, GTPBP1, GTPBP10, GTPBP4, H1-0, H1-10, H1-2, H1-3, H1-4, H1-5, HADHB,
HARS2, HBP1, HBS1L, HDAC2, HDGF, HDLBP, HEATR1, HEATR6, HELB, HELZ2, HENMT1, HERC5, HEXIM1, HEXIM2, HLTF, HMGB1, HMGB2, HMGB3, HMGN2, HMGN5, HNRNPA0, HNRNPA1, HNRNPA1L2, HNRNPA2B1, HNRNPA3,
HNRNPAB, HNRNPC, HNRNPCL1, HNRNPCL2, HNRNPD, HNRNPDL, HNRNPF, HNRNPH1, HNRNPH2, HNRNPH3, HNRNPK, HNRNPL, HNRNPLL, HNRNPM, HNRNPR, HNRNPU, HNRNPUL1, HNRNPUL2, HOXB6, HSD17B10, HSP90AA1, HSP90AB1, HSP90B1, HSPA8, HSPA9,
HSPB1, HSPD1, HSPE1, HTATSF1, HUWE1, IBA57, IFI16, IFIH1, IFIT1, IFIT2, IFIT5, IGF2BP1, IGF2BP2, IGF2BP3, IGHMBP2, ILF2, ILF3, IMMT, IMP3, IMP4, IMPDH1, IMPDH2, IPO5, IREB2, ISG20,
ISG20L2, JAKMIP1, JMJD6, JUN, KARS1, KCTD12, KDM2B, KHDC1, KHDC3L, KHDC4, KHDRBS1, KHDRBS2, KHDRBS3, KHNYN, KHSRP, KIF1C, KIN, KMT2C, KNOP1, KPNA2, KPNB1, KRI1, KRR1, KRT18, KTN1,
KYAT3, LARP1, LARP1B, LARP4, LARP4B, LARP6, LARP7, LAS1L, LBR, LGALS1, LGALS3, LIN28A, LIN28B, LLPH, LOC81691, LONP1, LRP1, LRPPRC, LRRC47, LRRC59, LRRFIP1, LSM1, LSM10, LSM11, LSM14A,
LSM14B, LSM2, LSM3, LSM4, LSM5, LSM6, LSM7, LSM8, LTA4H, LUC7L, LUC7L2, LUC7L3, LYAR, MACF1, MAGOH, MAGOHB, MAK16, MANF, MAP3K20, MAP4, MAPRE1, MARF1, MARK2, MARS1, MATR3,
MAZ, MBD2, MBNL1, MBNL2, MBNL3, MCAT, MCTS1, MDH2, MECP2, MEF2C, MEPCE, METAP2, METTL1, METTL14, METTL16, METTL3, MEX3A, MEX3B, MEX3C, MEX3D, MFAP1, MIF4GD, MKI67, MKRN1, MKRN2,
MOV10, MOV10L1, MPHOSPH10, MPHOSPH6, MRM1, MRM3, MRPL1, MRPL10, MRPL11, MRPL12, MRPL13, MRPL14, MRPL15, MRPL16, MRPL18, MRPL2, MRPL20, MRPL21, MRPL22, MRPL23, MRPL27, MRPL28, MRPL3, MRPL32, MRPL37,
MRPL39, MRPL4, MRPL40, MRPL41, MRPL42, MRPL43, MRPL44, MRPL54, MRPL58, MRPL9, MRPS11, MRPS12, MRPS14, MRPS15, MRPS17, MRPS21, MRPS23, MRPS24, MRPS26, MRPS28, MRPS30, MRPS31, MRPS35, MRPS5, MRPS6,
MRPS7, MRPS9, MRTO4, MSI1, MSI2, MSN, MTCL1, MTDH, MTERF1, MTERF4, MTHFSD, MTIF2, MTIF3, MTO1, MTPAP, MTREX, MTRF1, MTRF1L, MTRFR, MYBBP1A, MYEF2, MYH4, MYH9, MYO18A, MYO5A,
NAA15, NABP1, NAF1, NANOS1, NANOS2, NANOS3, NAP1L1, NAP1L4, NAT10, NCBP1, NCBP2, NCBP3, NCOA5, NDUFV3, NELFE, NFX1, NGDN, NGRN, NHP2, NIFK, NIP7, NKAP, NKRF, NLRP11, NMD3,
NME1, NOA1, NOC2L, NOC3L, NOC4L, NOCT, NOL10, NOL11, NOL12, NOL3, NOL4, NOL6, NOL7, NOL8, NOL9, NOLC1, NOM1, NONO, NOP10, NOP14, NOP16, NOP2, NOP53, NOP56, NOP58,
NOP9, NOSIP, NOVA1, NOVA2, NPM1, NPM3, NQO1, NR0B1, NSA2, NSRP1, NSUN2, NSUN3, NSUN4, NSUN5, NSUN6, NTPCR, NUCKS1, NUCLEOLIN, NUDT1, NUDT16, NUDT16L1, NUDT21, NUDT4, NUDT5, NUDT7,
NUFIP1, NUFIP2, NUP42, NUSAP1, NVL, NXF1, NXF3, NXF5, OAS1, OAS2, OAS3, OASL, OOEP, OTUD4, P4HB, PA2G4, PABPC1, PABPC1L, PABPC3, PABPC4, PABPC5, PABPN1, PABPN1L, PAIP1, PAIP2,
PAPOLA, PAPOLB, PAPOLG, PARK7, PARN, PARP1, PARP12, PATL1, PATL2, PCBP1, PCBP2, PCBP3, PCBP4, PCDH20, PCDHGA9, PCF11, PCSK9, PDAP1, PDCD11, PDCD4, PDIA3, PDIA4, PEBP1, PEF1, PEG10,
PELP1, PER2, PES1, PFN1, PHAX, PHF5A, PHF6, PIN4, PINX1, PIWIL1, PIWIL2, PIWIL3, PIWIL4, PKM, PKN2, PLEC, PNISR, PNN, PNO1, PNPT1, POLDIP3, POLR1G, POLR2A, POLR2B, POLR2D,
POLR2G, POLRMT, POP1, POP4, POP7, POU5F1, PPARGC1A, PPARGC1B, PPHLN1, PPIA, PPIB, PPIE, PPIG, PPIL4, PPP1CC, PPP1R10, PPP1R8, PPP5C, PPRC1, PRDX1, PRKDC, PRKRA, PRKRIP1, PRMT1, PRP4K,
PRPF3, PRPF31, PRPF38A, PRPF38B, PRPF4, PRPF40A, PRPF6, PRPF8, PRR3, PRRC2A, PRRC2B, PRRC2C, PSIP1, PSMA1, PSMA6, PSMC1, PSMD4, PSPC1, PSTK, PTBP1, PTBP2, PTBP3, PTCD1, PTCD2, PTCD3,
PTPN1, PTRH1, PUF60, PUM1, PUM2, PUM3, PURA, PURB, PURG, PUS1, PUS10, PUS3, PUS7, PUS7L, PUSL1, PYM1, QKI, R3HDM1, R3HDM2, RACK1, RAD51AP1, RADX, RAE1, RALY, RALYL,
RAMAC, RAN, RANBP2, RARA, RARS1, RARS2, RAVER1, RAVER2, RBBP6, RBBP7, RBFOX1, RBFOX2, RBFOX3, RBM10, RBM11, RBM12, RBM12B, RBM15, RBM15B, RBM17, RBM18, RBM19, RBM20, RBM22, RBM23,
RBM24, RBM25, RBM26, RBM27, RBM28, RBM3, RBM33, RBM34, RBM38, RBM39, RBM4, RBM41, RBM42, RBM43, RBM44, RBM45, RBM46, RBM47, RBM48, RBM4B, RBM5, RBM6, RBM7, RBM8A, RBMS1,
RBMS2, RBMS3, RBMX, RBMX2, RBMXL1, RBMXL2, RBMXL3, RBMY1A1, RBMY1B, RBMY1D, RBMY1E, RBPMS, RC3H1, RC3H2, RCAN3, RCC1L, RCC2, RCL1, RDM1, RDX, REPIN1, REXO4, RFTN1, RIDA, RIGI,
RIMS1, RNASEH1, RNASEH2A, RNASEL, RNASET2, RNF20, RNF40, RNMT, RNPC3, RNPS1, RO60, ROCK2, RP9, RPF1, RPF2, RPGR, RPL10, RPL10A, RPL11, RPL12, RPL13, RPL13A, RPL14, RPL15, RPL18,
RPL18A, RPL19, RPL21, RPL22, RPL23, RPL23A, RPL24, RPL26, RPL27, RPL27A, RPL28, RPL29, RPL3, RPL30, RPL31, RPL32, RPL34, RPL35, RPL35A, RPL36, RPL36A, RPL37, RPL37A, RPL38, RPL39,
RPL3L, RPL4, RPL41, RPL5, RPL6, RPL7, RPL7A, RPL7L1, RPL8, RPL9, RPLP0, RPLP1, RPLP2, RPN1, RPP25, RPP25L, RPP30, RPS10, RPS11, RPS12, RPS13, RPS14, RPS15, RPS15A, RPS16,
RPS17, RPS18, RPS19, RPS19BP1, RPS2, RPS20, RPS21, RPS23, RPS24, RPS25, RPS27, RPS27A, RPS27L, RPS28, RPS3, RPS3A, RPS4X, RPS4Y1, RPS4Y2, RPS5, RPS6, RPS7, RPS8, RPS9, RPSA,
RPUSD1, RPUSD2, RPUSD3, RPUSD4, RRBP1, RRP1, RRP12, RRP1B, RRP36, RRP7A, RRP8, RRP9, RRS1, RSL1D1, RSRC2, RTCA, RTCB, RTF1, RTN4, RTRAF, S100A16, S100A4, SAFB, SAFB2, SAMD4A,
SAMD4B, SAMHD1, SAMSN1, SAP18, SARNP, SARS1, SARS2, SART1, SART3, SBDS, SCAF1, SCAF11, SCAF4, SCAF8, SCG3, SEC23IP, SEC61B, SEC63, SECISBP2, SECISBP2L, SELENOH, SEPSECS, SERBP1, SERPINH1, SETD1A,
SETD1B, SF1, SF3A1, SF3A2, SF3A3, SF3B1, SF3B2, SF3B3, SF3B4, SF3B6, SFPQ, SFSWAP, SKIC2, SLBP, SLC16A3, SLC25A11, SLC25A5, SLC3A2, SLFN11, SLIRP, SLTM, SLU7, SMARCE1, SMC1A, SMG1,
SMNDC1, SND1, SNIP1, SNRNP200, SNRNP35, SNRNP40, SNRNP70, SNRPA, SNRPA1, SNRPB, SNRPB2, SNRPC, SNRPD1, SNRPD2, SNRPD3, SNRPE, SNRPF, SNRPG, SNRPN, SNTB2, SNU13, SNUPN, SNW1, SON, SORBS2,
SOX11, SOX2, SOX9, SPATS2, SPATS2L, SPEN, SPI1, SPOUT1, SPTBN1, SRBD1, SREK1, SRFBP1, SRP14, SRP19, SRP54, SRP68, SRP72, SRP9, SRPK1, SRPK2, SRPRA, SRRM1, SRRM2, SRRM4, SRRT,
SRSF1, SRSF10, SRSF11, SRSF12, SRSF2, SRSF3, SRSF4, SRSF5, SRSF6, SRSF7, SRSF8, SRSF9, SSB, SSBP1, SSRP1, STAU1, STAU2, STIP1, STRAP, STRBP, STXBP1, SUB1, SUCLG1, SUGP1, SUGP2,
SUMO1, SUMO2, SUPT16H, SUPT5H, SUPT6H, SUPV3L1, SURF6, SUZ12, SYF2, SYNCRIP, SYNE1, SYNJ1, SYNJ2, TAF15, TARBP1, TARBP2, TARDBP, TASOR, TBCA, TBL2, TBL3, TCERG1, TCF20, TCOF1, TCP1,
TDRD10, TDRD3, TDRD7, TDRD9, TDRKH, TEFM, TENT4B, TENT5A, TEP1, TERT, TES, TFAM, TFB1M, TFB2M, TFRC, THG1L, THOC1, THOC2, THOC3, THOC5, THOC6, THOC7, THRA, THRAP3, THUMPD1,
THUMPD2, THUMPD3, TIA1, TIAL1, TIMM50, TLR3, TLR7, TLR8, TLR9, TMSB4X, TNPO1, TNRC6A, TNRC6B, TNRC6C, TNS1, TOP1, TOP2A, TOP3B, TPD52L2, TPR, TPT1, TRA2A, TRA2B, TRAP1, TRDMT1,
TRIM21, TRIM25, TRIM28, TRIM32, TRIM56, TRIM71, TRIP6, TRMT1, TRMT10A, TRMT10C, TRMT11, TRMT1L, TRMT2A, TRMT6, TRMU, TRNAU1AP, TRNT1, TRUB1, TRUB2, TSFM, TSLIG3A, TSLIG3B, TSN, TSNAX, TSR1,
TST, TUBA1B, TUBB4B, TUFM, TUT1, TUT4, TUT7, TWF2, TXN, TYMS, TYW5, U2AF1L4, U2AF2, U2SURP, UBA1, UBAP2, UBAP2L, UBC, UBE2I, UBE2L3, UBE2N, UBE2O, UBFD1, UBR5, UBTF,
UCHL5, UHMK1, UNC50, UNK, UPF1, UPF2, UPF3A, UPF3B, URB1, USO1, USP10, USP36, UTP11, UTP14A, UTP15, UTP18, UTP20, UTP23, UTP25, UTP3, UTP4, UTP6, VCP, VIM, VIRMA,
WBP11, WDHD1, WDR3, WDR33, WDR36, WDR43, WDR46, WDR6, WDR75, WRAP53, WT1, XIRP1, XPO1, XPO5, XPOT, XRCC5, XRCC6, XRN1, XRN2, YARS1, YARS2, YBX1, YBX2, YBX3, YLPM1,
YRDC, YTHDC1, YTHDC2, YTHDF1, YTHDF2, YTHDF3, YWHAE, YWHAG, YWHAZ, YY1, ZBP1, ZC3H10, ZC3H11A, ZC3H13, ZC3H14, ZC3H15, ZC3H18, ZC3H4, ZC3H7A, ZC3H7B, ZC3H8, ZC3HAV1, ZCCHC17, ZCCHC24, ZCCHC3,
ZCCHC7, ZCCHC8, ZCCHC9, ZCRB1, ZFC3H1, ZFP36, ZFP36L1, ZFP36L2, ZFR, ZMAT3, ZNF106, ZNF207, ZNF239, ZNF326, ZNF346, ZNF385A, ZNF579, ZNF598, ZNF622, ZNF638, ZNF74, ZNF768, ZNFX1, ZRANB2, ZRSR2,
ZYX
